Organism: Danio rerio
Source: ZFIN single-gene phenotypes, by affected structure or process
Aspect: biological process

Genes whose perturbation gives this phenotype (3):
- cemip2 (cell migration inducing hyaluronidase 2): (arrested) cemip2<hu4800/hu4800> (AB/TL) ZDB-PUB-110914-5; (arrested) cemip2<hu5935/hu5935> (AB/TL) ZDB-PUB-110914-5
- llgl1 (LLGL scribble cell polarity complex component 1): (process quality) WT + MO1-llgl1 ZDB-PUB-200828-4
- slc2a12 (solute carrier family 2 member 12): (disrupted) y1Tg + MO2-slc2a12 ZDB-PUB-141019-1

Further genes annotated to more specific terms (25):
pdlim7, notch1b, krit1, myh6, egr3, has2, tmsb4x, tnnt2a, fzd9b, wnt9a, spaw, fn1b, itga5, klf2a, piezo2a, ugdh, sox9b, yap1, tbx5a, pkd2, prkd2, npnta, gata2a, ccm2, fer1l6

Phenotype: heart valve morphogenesis
The process in which the structure of a heart valve is generated and organized.
Identifier: GO:0003179
Parent terms: is a anatomical structure morphogenesis; part of heart valve development
Child terms with annotated genes: aortic valve morphogenesis (2); atrioventricular valve morphogenesis (20); ventriculo bulbo valve morphogenesis (5); heart valve formation (15)
